Relations of Homo sapiens PCDHGB3 in curated interaction databases, through Pathway Commons

PCDHGB3 interacts with PCDHGB1 (IntAct/BioGRID) [PMID 28514442, 33961781]; PCDHGB2 (BioGRID) [PMID 33961781]; PCDHGB4 (IntAct/BioGRID) [PMID 28514442, 33961781]; PCDHGB5 (BioGRID) [PMID 33961781]; PCDHGC3 (IntAct/BioGRID) [PMID 28514442, 33961781]; RNF123 (BioGRID) [PMID 29676528].